Organism: Mus musculus
Source: MSigDB 2026.2.Mm, Mammalian Phenotype Ontology

Members (178):
Sfmbt2, Got2, Cenpa, Sass6, Nr6a1, Pax9, Traf6, Hdac7, Hand2, Lats2, Tbx2, Mthfd1l, Ttn, Fgf8, Pdpk1, Faf2, Gtf2i, Nrp1, Grb2, Kctd5, Mecom, Krit1, Gng5, Pcsk6, Hacd2,
Dlx6, Mycn, Slc30a9, Itgb1, Cpox, Isyna1, Cdh5, Kcnh2, Por, Ift172, Foxc2, Gbx2, Map3k7, Sh3pxd2a, Smg9, Ncstn, B9d2, Akap13, Rad17, Usb1, Hif1a, Det1, Kat6a, Vcan, Rdh10,
Gcm2, Uqcc3, Ipo9, Acvrl1, Foxh1, Ube2f, Plxnd1, Mrtfb, Pigq, Zeb2, Itgav, Slc8a1, Smad1, Emsy, Dsp, Psmg1, Tdg, Elp1, Dlc1, Lemd2, Gata3, Prrc2b, Eng, Ovol2, Pdhb,
Stt3b, Foxc1, Mafb, Lipt2, Tgds, Vegfa, Fbxl19, Pcnp, Ednra, Gtf2ird1, Rasa1, Foxi3, Frs2, Rad9a, Notch1, Smad7, Rere, Fgfr1, Med23, Isl1, Gli3, Ctnnb1, Tbx1, Mib1, Zmym2,
Pgap1, Aldh1a2, Pax3, Nog, Efnb2, Foxo1, Ranbp1, Baz1b, Edn1, Mdh1, Smad5, Satb2, Pgm1, Kat7, Smo, Hira, Setd2, Ankmy2, Chrd, Arpc5, Nkx2-5, Uggt1, Ripply3, Ptch1, Kdr,
Dlx5, Atp1b1, Uhrf1, Med12, Pcgf1, Rxra, Prdm1, Hoxa3, Nubp2, Folr1, Tcof1, Hoxa1, Ehbp1, Ubr5, Ift43, Stk11, Arpc1a, Hhex, Opa1, Vhl, Nsmce2, Fgf16, Pkn2, Pibf1, Adam10,
Chd7, Hsd17b7, Tbx20, Ift88, Otulin, Arid3b, Vezf1, Rspo2, Ltbp1, Pbx1, Glmn, Csnk2a1, Ift122, Urm1, Kif3a, Aph1a, Dkk1, Pitx2, Twsg1, Otx2, Disp1, Mef2c, Mapk7, Tmem70, Ccm2,
Rpgrip1l, Zmiz1, Alg10

Set: MP_ABNORMAL_PHARYNGEAL_ARCH_MORPHOLOGY
any structural anomaly of the transient structures of the embryo that develop into regions of the head, neck and ears
Exact source: MP:0002884
